GO term: cyclin-dependent protein serine/threonine kinase regulator activity
Species: Candida dubliniensis CD36
Database: Gene Ontology annotations
Description: Modulates the activity of a cyclin-dependent protein serine/threonine kinase, enzymes of the protein kinase family that are regulated through association with cyclins and other proteins.
Identifier: GO:0016538
Parent terms: is a cyclin-dependent protein kinase regulator activity
Child terms with annotated genes: cyclin-dependent protein serine/threonine kinase activator activity (6)
Aspect: molecular function
Evidence codes: IEA electronic annotation

Genes annotated directly (1):
- CKS1 (cyclin-dependent protein kinase regulatory subunit): enables, IEA

Further genes annotated to more specific terms (5):
CD36_01660, CD36_03850, CLB2, CLB4, TFB3
